Hereditary non-polyposis colorectal cancer syndrome
Homo sapiens, DisGeNET, curated associations

UMLS: C1112155
Class: Congenital Abnormality

Associated genes (27):
- MSH6 (mutS homolog 6): score 0.52; CLINGEN, ORPHANET; 10 papers
- MSH2 (mutS homolog 2): score 0.50; CLINGEN, ORPHANET; 7 papers
- PMS2 (PMS1 homolog 2, mismatch repair system component): score 0.50; CLINGEN, ORPHANET; 10 papers
- FAN1 (FANCD2 and FANCI associated nuclease 1): score 0.50; CLINGEN, ORPHANET; 4 papers
- MLH3 (mutL homolog 3): score 0.50; CLINGEN, ORPHANET; 7 papers
- ATM (ATM serine/threonine kinase): score 0.30; CLINGEN; 6 papers
- BARD1 (BRCA1 associated RING domain 1): score 0.30; CLINGEN; 4 papers
- CDH1 (cadherin 1): score 0.30; CLINGEN; 6 papers
- CDKN1B (cyclin dependent kinase inhibitor 1B): score 0.30; CLINGEN; 8 papers
- CTNNA1 (catenin alpha 1): score 0.30; CLINGEN; 0 papers
- EPHX1 (epoxide hydrolase 1): score 0.30; CLINGEN; 3 papers
- KRAS (KRas proto-oncogene, GTPase): score 0.30; ORPHANET; 1 papers
- EPCAM (epithelial cell adhesion molecule): score 0.30; ORPHANET; 2 papers
- MLH1 (mutL homolog 1): score 0.30; ORPHANET; 2 papers
- MSH3 (mutS homolog 3): score 0.30; CLINGEN; 6 papers
- PIK3CA (phosphatidylinositol-4,5-bisphosphate 3-kinase catalytic subunit alpha): score 0.30; ORPHANET; 1 papers
- PMS1 (PMS1 homolog 1, mismatch repair system component): score 0.30; ORPHANET; 0 papers
- PTPRJ (protein tyrosine phosphatase receptor type J): score 0.30; CLINGEN; 1 papers
- RPS20 (ribosomal protein S20): score 0.30; CLINGEN; 2 papers
- SMARCA4 (SWI/SNF related BAF chromatin remodeling complex subunit ATPase 4): score 0.30; CLINGEN; 2 papers
- TGFBR2 (transforming growth factor beta receptor 2): score 0.30; ORPHANET; 0 papers
- XRCC4 (X-ray repair cross complementing 4): score 0.30; CLINGEN; 1 papers
- EXO1 (exonuclease 1): score 0.30; CLINGEN; 6 papers
- CHEK2 (checkpoint kinase 2): score 0.30; CLINGEN; 12 papers
- SEMA4A (semaphorin 4A): score 0.30; CLINGEN; 2 papers
- NFKBIZ (NFKB inhibitor zeta): score 0.30; CLINGEN; 1 papers
- PALB2 (partner and localizer of BRCA2): score 0.30; CLINGEN; 7 papers
